Organism: Homo sapiens
Source: Harmonizome dataset CCLE Cell Line Gene Mutation Profiles
Set type: cell line
Association: gene-cell line associations by mutation of gene in cell line
Measurement: gene mutation by hybrid capture sequencing

Genes (293):
TRIO, PAX3, PPARA, DST, TSSK6, STAT6, PRKCA, CLK1, MSH3, LMNA, KIT, MCL1, LAMA1, NIM1K, PRKCI, HIF1A, ROBO1, ATM, PHF3, CAMKV, GRK4, EPS15, RPL22, COL1A1, FLI1,
RPS6KA5, NUTM1, UBE2O, ADGRB3, RGS22, SRPK1, ALK, FBXO43, BLNK, RBPJ, MYO3B, STAT3, DDX6, SMO, AFF3, GHR, EPHA4, ZNF668, TESK1, NIN, BRAF, SERPINB1, TEC, LRP2, NFKB2,
NUP98, CACNB2, FLNA, LRP1, PAPPA, BCR, MAP4K4, TSHR, PMS1, PKN3, SULF2, RPTOR, PML, ETV1, TNFSF10, FANCM, FER, BMP4, BLM, RUNX2, MMP20, INPP5D, ALPK2, PNCK, CDK11B,
BAG6, FLT4, GAS7, ZNF217, MECOM, TGFBR2, TTN, TNIK, CNTN5, ABI1, ASH2L, DYRK4, UNC79, MLH1, CDK10, EDNRB, GRIA3, NEK3, ARHGEF7, KLK7, CHD1, PRKDC, FNBP1, AXIN1, IGFBP5,
CHD9, TG, MAPK14, TFR2, DNMT3B, TLR4, MAP2K1, NOS3, WNK3, CSNK1A1L, GCNT2, OR4E2, MAP3K7, PCDH15, RRM2, RICTOR, STAT5A, PRKCB, PDE4DIP, NPAT, CSMD3, GLG1, AKAP9, PIK3R1, LATS2,
FOXE1, ARFGEF1, NOTCH4, SCYL3, MTOR, MAP3K2, LRRK2, CHL1, ERBB4, NPR1, JARID2, ROR1, MLLT6, RPS6KA2, ARHGAP29, SULF1, CDC42, PARP1, TRPS1, SCARA5, TP63, GPC3, EPHB1, TNK2, RIOK2,
NFIA, HRAS, ERN1, EPHA7, TRRAP, MLLT3, JAK1, DVL1, SMAD4, VRK1, BTRC, FANCL, NCAM1, GRAMD1B, TGFB3, DLL4, CSNK1D, RECQL4, AAK1, GSK3B, TPM3, AIFM3, PRKX, SIRT1, DDX10,
F8, SMAD7, PIK3C2G, ROCK2, STK31, RXRA, ADGRB1, MCF2, ABL2, CLTCL1, BCL9, TLR3, MYH9, PTPN1, PIK3C2A, ADAM28, KMT2A, AKAP12, IKBKB, PGR, HAPLN1, BICRA, PIK3CD, NIPBL, CIC,
BMI1, TSSK2, TTK, ATP8B1, CAMK2G, MAP3K6, VDAC1, RGL4, CSPG4, AURKC, URB2, EDN1, HECW1, FN1, ALPK1, ADARB2, RHPN2, ILK, PCM1, ADAM10, VEGFC, TNK1, FOXP1, ERBB2, MYLK,
ASTN1, TNKS2, HDLBP, AMZ2, CYP1A2, NUP214, ANKK1, KSR2, LETM2, TMEM123, NR1H2, WNK1, MAP3K3, SS18L1, PSIP1, ROBO2, RBM15, MRTFA, AMER1, BRDT, PDK4, RPS6KA1, MAML3, KTN1, CAMKK2,
CUBN, BRD2, EPHA6, KRAS, CRYBG1, PTPRD, CREB3L2, WDHD1, KMT2C, RIPK4, TLK2, SUZ12, BRCA1, PLCG2, LRRC2, PLK3, APBB1IP, GRIN2A, ADGRG4, PLK2, CASP9, TAF1, SORL1, PIK3CB, CIITA,
ZBTB16, ARID1A, MAP2K6, OMD, BRCA2, XPA, SPEG, NFKB1, NFATC1, SCRIB, CNTRL, MYLK2, HSP90B1, MYH1, GUCY2C, MAP3K14, EIF3A, CEP43

Gene list: SNU1
disease: gastric carcinoma (Cell Line Ontology, CLO_0009094)
